Organism: Mus musculus
Source: Gene Ontology annotations
Aspect: molecular function
Evidence codes: IBA biological aspect of ancestor; IDA direct assay; IEA electronic annotation; IMP mutant phenotype; ISO sequence orthology; ISS sequence or structural similarity; TAS traceable author statement

Genes annotated directly (14):
- Bst2 (bone marrow stromal cell antigen 2): enables, ISS; IBA; ISO
- Fetub (fetuin beta): enables, IDA PMID:23562279; IBA
- Lxn (latexin): enables, IMP PMID:16469302; IBA
- Mims1 (mitochondrial inner membrane scaffold 1): enables, IDA (part of mitochondrial inner membrane fusion; part of adaptive thermogenesis; occurs in brown adipocyte; occurs in mitochondrial inner membrane; has input Yme1l1) PMID:37816711
- Ngf (nerve growth factor): enables, ISS; IEA; ISO
- Rarres1 (retinoic acid receptor responder (tazarotene induced) 1): enables, IBA; IEA
- Reck (reversion-inducing-cysteine-rich protein with kazal motifs): enables, IDA (has input Adam10; part of positive regulation of amyloid precursor protein biosynthetic process) PMID:33731436; IEA; ISS; ISO
- Spock1 (sparc/osteonectin, cwcv and kazal-like domains proteoglycan 1): enables, ISS; IBA; ISO
- Spock2 (sparc/osteonectin, cwcv and kazal-like domains proteoglycan 2): enables, IBA
- Spock3 (sparc/osteonectin, cwcv and kazal-like domains proteoglycan 3): enables, IBA; ISO
- Timp1: enables, IEA; ISS; IBA; ISO
- Timp2: enables, TAS PMID:10827175; IMP PMID:10827176; IEA; IBA; 1 more
- Timp3: enables, IEA; IBA
- Timp4: enables, IEA; IBA

GO term: metalloendopeptidase inhibitor activity
Binds to and stops, prevents or reduces the activity of metalloendopeptidases, enzymes that catalyze the hydrolysis of nonterminal peptide bonds in a polypeptide chain and contain a chelated metal ion at their active sites which is essential to their catalytic activity.
Identifier: GO:0008191
Parent terms: is a endopeptidase inhibitor activity
